Organism: Homo sapiens
Source: TargetScan Human 7.2
Method: predicted from conserved seed matches in 3' UTRs; 8mer sites are usually the strongest, then 7mer-m8 and 7mer-A1

Predicted targets whose best site is 7mer-a1 (105):
AFF4, ARID4B, ATP2B4, AZIN1, BBOF1, BCL11B, BMI1, BNC2, CALN1, CAMK2D, CC2D2B, CCND2, CDH9, COMMD3-BMI1, CPEB1, CPEB2, DDX3X, DNAJB4, DOCK4, EIF4A2, EIF5B, ELAPOR2, ENY2, EVI5, FBN2,
FGF9, FLRT3, FNDC3B, G3BP1, GNB1, GOLPH3, HCN1, HS3ST1, HSPH1, INSIG1, ITGB8, KANK1, KCTD15, KHDRBS2, KLF7, KPNA4, LNPEP, LRP1B, LRRC4C, MAP7D2, MDM4, MED13, MRTFB, MTDH, MUC15,
NCKAP1, NFE2L1, NR4A2, NR4A3, NRBF2, NRP2, NRXN3, NTNG1, PAIP2, PANK3, PAX5, PDE7A, PGRMC2, PHB2, PIP4K2B, PKNOX2, PLCXD3, PPP6C, PRDM5, PRKAR2A, PTCH1, PTPDC1, RAB21, RAP2C, RBMX,
RGS17, RUNX1T1, SCN2A, SCN3A, SEPTIN7, SGMS1, SLC8A2, SMLR1, SOBP, SSBP2, STIM2, SYT1, TEAD1, THSD7A, TMED8, TNRC6B, TOX4, TRIM2, TSC1, TXNDC5, UBFD1, UBP1, UCHL3, UQCRB, VPS37C,
YTHDF3, ZBTB34, ZIC3, ZNF207, ZNF292

Predicted targets whose best site is 7mer-m8 (271):
AAK1, ABCA1, ABI2, ABRAXAS2, ACTR1A, ACVR2A, ADGRL1, ADGRL2, AGO2, AJAP1, AL590483.1, AMMECR1L, ANKRD13C, AP3M1, AP3M2, APPBP2, ARFGAP2, ARHGAP18, ARHGAP26, ARHGAP6, ARHGEF18, ARHGEF37, ARPP19, ATF2, AUTS2,
BACH2, BEND3, BMP2K, BNIP3L, BRD4, BRMS1L, BZW1, C5orf24, CAB39, CACNA1E, CAND1, CBL, CCNB1, CDC73, CDK5R1, CDYL2, CELSR3, CERS6, CILK1, CLCN3, CLIC4, CLVS2, CNOT6L, COL25A1, CRK,
CSNK1G1, CSNK1G3, CSNK2A1, CTNNA2, CX3CL1, DAAM1, DAB1, DAGLA, DAP, DCX, DDI2, DDIT4, DIP2A, DNAJA1, DPP8, DUSP13B, ECPAS, EEF2, EGR1, EI24, EMC3, EML4, EPHA7, ERICH5, ERN1,
ERP44, FAM168A, FAM169A, FAT1, FN1, FOXN2, FOXO1, FOXP1, FRMD5, FRS2, GALNTL6, GAN, GARRE1, GATAD2B, GNAQ, GOLGA7, GPAM, GPCPD1, GPR3, GSE1, H3-3B, HAPSTR1, HBEGF, HEATR1, HECTD2,
HLF, HSPA9, ICA1, IRAG1, ISY1-RAB43, ITGB1, JADE2, KAZALD1, KCNJ14, KCTD2, KDM2B, KLHL3, LCMT2, LIN54, LMO3, LRRC1, LSAMP, LSM11, LYPLA2, MAP3K4, MAP4K5, MAPK1IP1L, MAPK4, MAPK8IP1, MARK2,
MED1, MED12L, MIB1, MTA1, MTMR6, MXD4, NABP1, NADK2, NCK2, NCS1, NKAPD1, NPAS3, NRAS, NRP1, NUFIP2, NXF1, P2RY1, PALM2, PAM, PCGF5, PCYOX1, PDCD4, PDCD6, PDE3A, PDE4D,
PEX6, PHF3, PIGA, PKP4, PLAG1, PLAGL2, PLCB4, PLEKHA3, PLEKHA5, PLPPR2, PLXNA4, PNPT1, POPDC1, PPM1E, PPP2R2A, PRKCA, PRKCI, PRRC1, PRUNE2, PTDSS1, QKI, RAB11FIP4, RAB15, RAB43, RAPGEF4,
REPS2, RFX3, RHOBTB1, RIMBP2, RNF138, RNF146, RNF157, RNF168, RNF2, RNF217, RPL35, RPS6KA3, RSF1, RYBP, SAMD4A, SCYL3, SEC24D, SEMA6D, SESN1, SH3BGRL2, SHH, SIDT2, SIK3, SIN3A, SIRPA,
SLC25A15, SLC25A36, SLC25A51P4, SLC30A6, SLC30A8, SLC35A1, SLC35E3, SLC44A1, SLC6A6, SLITRK1, SLITRK3, SMAD4, SMIM14, SMPD3, SNCB, SNX1, SNX30, SOCS6, SOX6, SPATS2, SPECC1, SPRED1, SRSF10, SRSF11, SRSF2,
STC1, STK38L, STX10, STX7, STYX, SUCO, SYT17, TAOK1, TCF12, TCF4, TCF7L2, TET1, TET3, THSD7B, TIAM1, TLE4, TMCC3, TMEM150A, TMEM170A, TMSB4X, TMSB4Y, TOMM70, TPM1, TPM3, TRHDE,
TUB, UBE2V2, UBXN10, UNC13B, USP47, USP6, VPS13B, VSX2, XKR7, XPOT, XPR1, YAF2, YOD1, ZDHHC6, ZEB1, ZEB2, ZFPM2, ZFYVE26, ZMYM2, ZNF592, ZNF827

Predicted targets whose best site is 8mer (133):
MACROD2, PTS, PRKACB, CTDSPL, RREB1, ABCB10, PSD3, ARHGAP21, VANGL1, UMAD1, SCP2, BAZ1B, SEL1L, OSBPL8, KCNK10, NUDT4, GNG12, DUSP10, RHPN2, FAM217B, CHD2, KLHL28, NR3C1, RCAN3, ZNF770,
CTDSP1, DGKH, GNG5, REV1, TTC7B, ERBIN, LIN52, ROBO2, SKIL, RCN2, SPATA17, MAP3K2, RAB30, RORA, EZR, ATRN, FHDC1, CYYR1, MFAP3, PFN2, CELF1, YPEL5, FUNDC2, TMED7, IDH2,
AMD1, GREM2, RBMS1, MBNL1, USF3, NRG1, FRMD6, RALA, CELF2, HOXA9, ACVR2B, ANGEL2, GJD2, PKD2, SEMA3E, PSEN2, TSC22D2, BTG1, CCDC50, CSMD1, SLAIN1, UBA3, PHF6, PIGX, SLC1A2,
ANKMY2, WDCP, SPRY3, GABPB2, TAB3, GCLM, MEF2C, DGCR2, GMFB, ENAH, AGPAT5, KIF13A, CELF6, KIF2A, DMXL1, IRS1, EPHA4, GLRA3, PCLAF, HLTF, RAB8B, DTNA, NTN4, AKAP12, CEP97,
EPHX4, L3MBTL3, MAL2, FCHO2, TMEM184C, CEP170B, KLHL23, IPPK, LHFPL2, ATP13A3, SMCO4, SPOPL, LRP6, SREK1IP1, SERP1, ZHX3, PEX19, SACS, MYO5B, MSI2, PPP2R5C, HTR2A, RABGAP1L, B3GAT2, GTF2H1,
KCNK2, PPP2CA, HOXA10-HOXA9, TRIM24, ATP2C1, PTPN4, KLHL24, PPP2CB

microRNA family: miR-183-5p.1
